FOXJ1 (forkhead box J1)
Homo sapiens, ChEA3 tissue library, circulatory

Content: genes co-expressed with the factor in samples of this tissue

Co-expressed genes (300):
LY6L, FGL1, PLA1A, IHH, FOXQ1, CRABP1, OLFM1, ST6GALNAC1, F11, TACR3, PCSK6, KLK13, HTR3A, GCGR, LHCGR, MYCN, ST6GALNAC2, ABCB1, KLK10, MTATP6P18, DUX4L52, CEACAM18, PGBD4P8, CLU, GPR20,
DLK1, ATP4B, PTCH1, FOXF2, COLEC10, ADIPOR1P1, NTF6A, RP11-349A22.3, SRSF1P1, IL31RA, DCDC2C, ORM1, SLC16A14, ABHD2, PRPF38AP1, RPS3AP53, BEND4, RP11-382N13.4, SCARA3, NATP, PON2, AC090954.5, PCTP, NOS2P2, GCG,
C1QTNF6, GLRXP1, SLC7A3, TMEM120A, NUP58P1, RP11-662I13.1, TRAV8-6, KCNK12, LAPTM4BP2, ANKRD20A10P, TMEM100, RP11-684B2.5, ALDH7A1, BHMT, ASRGL1, DUSP15, CACHD1, ORM2, RTP5, RP11-486E2.1, RP11-403B2.10, CTD-2033D24.2, LXN, FGFBP3, OBSCN-AS1,
CNTRL, SCAP, ATP9A, ABCC1, GUCY1B2, ANKS1A, ITGA6, RP11-536P16.5, AC019185.2, FOXF1, CERS4, ALKAL1, TMEM174, THBD, OR10A3, RAI2, ZIC3, CCL24, LHFPL2, CHGA, KLKB1, FRY, RP11-8J9.5, LYZL1, CHST2,
SHISA3, LTBP1, MBOAT1, GALC, DNAJC5G, TSPAN12, DRD3, OR10A6, RP1-164L12.1, KB-1562D12.2, RHBDL3, IFNWP9, RP11-434H6.2, CHRM1, NTN1, PHF8, RP11-164C12.1, RTBDN, MPPED1, ZNF705B, PROKR2, LPIN2, HABP2, EMILIN3, TTTY25P,
DIO3, DAG1, FAXC, LL0XNC01-16G2.1, ERICH5, GALNT18, NAAA, TMX4, ITGB5, CFAP91, COL6A4P1, SCUBE2, CMTM6, CTD-2021A8.2, CSTP2, CCDC3, JAG1, FNBP1, APLP2, UNC93B4, OR8D1, RP11-451O18.1, TLX3, ADGRA3, SDR42E1P5,
PTPRN2, NMUR2, SLC30A3, MAOA, RP1-144F13.4, RP1-290I10.2, CNNM3, COL4A2, ZFP64P1, CST2, CARTPT, SLC38A2, SH2D7, RP5-964H19.2, SAMD14, TSPAN33, RP11-510I6.2, TIMELESS, LRRC37A4P, BCOR, PAPLN, GGA2, C1orf115, ARHGEF17, BAZ2A,
COL9A2, CIB2, HMGN2P31, PPP3R2, ENHO, RP11-744D14.1, RP3-469D22.1, TBC1D14, BMPR2, CCNB3, TRAV8-2, YWHAZP8, RP11-411B10.5, CA11, MMD, STING1, CCDC25, TXNDC16, FOXA3, SCNN1B, RPL6P7, RP11-757H14.2, RCN2, NCAPD2P1, OR7E55P,
MTCYBP18, TIAM2, SCARB2, MTCO1P45, POLD2P1, STK26, LDLRAD3, RP1-203P18.1, RALGPS2, SLC35D3, NPM2, RP1-232L24.4, TRAM2, SHROOM1, ADD1, CHCHD7, AGAP13P, GOLGA8DP, RAC1P9, LRRC55, HTT, AL078584.1, SERPINB1, CR1L, AC009963.6,
C1orf87, FBN3, FBXO45, PGAM5P1, FAF2P1, HSPA8P6, CNN3P1, TLL1, SEPTIN3, LAPTM4BP1, IL17B, TNRC18, SPOCK2, HMGB3P30, RP11-106M3.5, NXPE3, RPS20P5, WIZP1, LHX2, HLA-A, SLC23A2, AF186192.5, LPCAT3, MTCYBP22, CTNND1,
CTC-535M15.1, IGLL3P, RAB43, CST1, AP2B1, TNFSF10, APP, SPATA8, SPRY4, RPS2P46, LINGO2, YLPM1, ALDH16A1, TM7SF2, HMGN2P8, RP11-24M17.5, STSP1, CICP18, CRYBA4, TGOLN2, AK3, GLI3, SNRPGP2, TMT1A, WBP1LP8,
CH17-262O2.1, ZNF608, CLCN5, DND1P1, AC079112.1, CTD-2140B24.4, RP11-79P5.3, RPL7P1, MADD, SDK1, BPIFA2, PAN2, ABCB10P3, GOLGA8UP, MTND1P2, SUN1, MEPE, TBC1D2B, HNRNPA1P11, FZD6, UQCRFS1P2, F2R, CBL, PIEZO1P1, FOXRED2
